Gene list: PMC9712660-41598 2022 24985 MOESM1 ESM.xlsx-vs IPF-Esomeprazole DN
Species: Homo sapiens
Database: Enrichr library Rummagene signatures
Study: PMC9712660
Set type: gene sets mined from supplementary tables of open-access papers
Resource: https://rummagene.com/

Labelled down (586):
AAMP, ABCA7, ABCB6, ABCF3, ACADSB, ACO1, ACO2, ACOX3, ACSL1, ACVR1, ACVR2A, ADCY9, ADGRA3, ADGRL2, AEBP1, AGER, AIF1, AKR7A2, AKR7A3, AKR7L, AKT1, ALDH2, ALDH6A1, ALKBH1, AMPH,
ANKRD17, AP1AR, AP2S1, APOL1, APOL2, APOL6, APOLD1, APPBP2, APPL1, ARAF, ARAP1, ARB2A, ARHGAP10, ARHGAP4, ARHGEF10L, ARID3A, ARL5A, ARMC1, ARPP21, ARRB1, ASCC2, ASPH, ASS1, ATM, ATOX1,
ATP10A, ATP5PF, ATP6V0A1, ATXN7, AUTS2, B4GALT6, BACH1, BAG6, BAZ2B, BCS1L, BHLHE40, BHMT2, BICRAL, BLTP3B, BMP5, BMPR1A, BTK, C2CD2L, CACNB2, CACNB3, CADPS2, CAP2, CAPN15, CBLN1, CCDC15,
CCL20, CCL4, CCL4L1, CCL4L2, CCL5, CCN4, CCNA2, CCNI, CCNT2, CCS, CCSER2, CD3E, CD68, CD7, CD99, CDK13, CEP131, CEP43, CERS6, CHAF1A, CHAF1B, CHD8, CHMP6, CLASP1, CLCC1,
CLCN7, CLOCK, CNOT8, COL16A1, COL4A1, COL4A3, COL5A2, COPS3, COPS8, COPZ2, CPSF7, CREB1, CRISPLD2, CRTC3, CRYZL1, CSNK2B, CTIF, CTNNBIP1, CUL5, CUL7, CXCL10, CXXC1, CYBB, CYP46A1, DAAM2,
DACT1, DBI, DCAF8, DCN, DCP2, DCPS, DCUN1D2, DDAH1, DDB1, DDX18, DECR2, DESI1, DHDDS, DHRS1, DHX29, DHX57, DIDO1, DIPK1A, DMXL2, DNAJB14, DNMT3B, DOCK2, DPAGT1, DRG1, DROSHA,
DSC2, DSCC1, DTYMK, DVL1, DVL1P1, DVL3, DYNC2H1, E4F1, EDEM3, EDNRA, EDNRB, EIF3L, EIF4EBP2, EIF4ENIF1, ENGASE, EPHB6, ERBB2, ERO1A, ETAA1, ETNPPL, EXOC3, EXOC7, EXPH5, FAM13A, FAM168B,
FAM50A, FANCL, FARP1, FAXDC2, FES, FIBP, FLOT1, FLVCR2, FMR1, FN3KRP, FOCAD, FOS, FRMD4A, FTSJ3, FYB1, GABBR1, GAMT, GAS1, GAS7, GDPD3, GFER, GFPT2, GGCT, GLA, GLI3,
GLMN, GLRB, GM2A, GNA14, GNAL, GON4L, GOSR1, GPS1, GPX4, GRINA, GTF3C1, GZMB, GZMH, H2AZ1, H6PD, HAGH, HAT1, HAUS3, HBS1L, HDAC3, HDLBP, HEMK1, HIBCH, HLX, HMGXB4,
HOXB2, HUWE1, ICE1, IDH1, IFFO1, IFNAR2, IKZF2, IL2RB, IL7R, IMPA2, INKA2, INSR, INTS1, IRAK3, IRF5, IRS1, ISG20L2, ISLR, ISOC1, ITGA5, ITGAL, ITGAV, ITGAX, ITK, KATNBL1,
KCNAB2, KCND3, KCNJ8, KDELR2, KIAA0513, KIF22, KMT2A, KMT2B, KRIT1, KYNU, L2HGDH, LAMP3, LAP3, LCP2, LDB2, LDHB, LDOC1, LGR4, LILRA1, LILRA2, LILRA3, LILRA4, LILRA6, LILRB1, LILRB2,
LILRB5, LIMS2, LIN37, LPCAT1, LPIN1, LSS, LUC7L, LUM, MAML1, MAN2C1, MBOAT7, MCM3AP, MCM4, MCM6, MDFIC, MEA1, MED7, MEIS2, METTL22, MFN1, MGRN1, MIF, MLLT10, MN1, MOXD1,
MPG, MPP1, MRNIP, MRPL28, MRPS34, MSRB1, MSRB2, MTERF4, MTFR1, MTM1, MYH10, MYO1F, MZT2A, MZT2B, N4BP1, NAA10, NADK, NAGA, NCAPD2, NCKAP1, NCOA1, NCOA3, NDNF, NDUFA10, NDUFB11,
NELFE, NF1, NID2, NLK, NME3, NME4, NOC2L, NOL9, NOTCH1, NOTCH2, NOTCH3, NOVA1, NPC1, NPRL3, NQO2, NR2C1, NR2F1, NREP, NRGN, NSFL1C, NSMAF, NT5DC2, NUDT10, NUDT11, NUPR1,
OARD1, OLFML3, OPA1, OTUD3, P3H2, P3H3, PALB2, PALLD, PAPSS2, PAX6, PAXBP1, PAXIP1, PCID2, PCOLCE, PCP4, PDCD6, PDE1C, PDZRN3, PEX6, PFN2, PGAP1, PGS1, PHKA1, PIEZO2, PIK3C3,
PIK3R3, PITPNB, PKD1, PKD2, PLEKHG3, PLEKHO2, PLOD2, PMM1, PNPLA3, PNRC1, POLD2, POLD3, POLE, POLH, POLI, POLR1C, POLR1D, POLR3B, POLR3K, POMP, POP7, PPFIBP2, PPP1R7, PPP2R5E, PPP4R3A,
PRDX6, PRKAG2, PRKCB, PRLR, PRMT2, PROCR, PRPF6, PRPSAP1, PRSS8, PSMB4, PSMC5, PSMD14, PSMG1, PSRC1, PTGDR, PTGIR, PTH1R, PUS3, QPCT, R3HDM1, RAB11FIP3, RAB15, RAB26, RAB27B, RADX,
RALB, RALBP1, RALGAPA1, RASL11B, RB1CC1, RBBP6, RBFA, RBM10, RBM15B, RETREG2, RGS12, RGS7, RHOBTB3, RHOQ, RHOT2, RIF1, RIPOR2, RND3, RPL22, RPL3, RPL7, RPRM, RPS4X, RPS6KC1, RSAD1,
RSF1, S100PBP, SAMM50, SAP130, SC5D, SEC22A, SELL, SEMA3C, SEPTIN10, SEPTIN11, SETD4, SFRP1, SIK3, SIPA1, SKIC3, SLAMF7, SLC11A2, SLC16A6, SLC24A3, SLC25A1, SLC25A17, SLC25A28, SLC31A1, SLC38A10, SLC39A6,
SLC4A2, SLC6A15, SMAD5, SMUG1, SNRNP25, SNX19, SNX2, SNX27, SOS1, SOWAHC, SOX4, SP2, SPRING1, SPSB3, SQSTM1, SRBD1, SRD5A1, SRPK2, SS18L1, SSH3, SSRP1, STAG2, STAM2, STARD8, STUB1,
STX6, STXBP1, STYXL1, SUGP1, SULT1A1, SULT1A2, SULT1A3, SULT1A4, SUOX, TBC1D10B, TBC1D16, TBCD, TBX3, TEDC2, TEFM, TELO2, TENT4A, THAP7, TIA1, TLR2, TM7SF2, TMEM109, TMEM120B, TMEM158, TMEM97,
TNS1, TOGARAM1, TOPORS, TP53I11, TPM2, TRIO, TRPM2, TRPV2, TSC2, TSR3, TTC3, TTF2, TUBB6, TUBD1, TXNRD3, UBA5, UBE2I, UBE2V2, UBE2W, UBE3B, UBR2, UBXN2B, UBXN4, UCHL5, UPK1A,
URGCP, USO1, USP15, USP46, USP9X, UTP3, UXS1, VAMP5, VANGL1, VCAN, VEGFB, VTI1B, WASL, WBP1L, WBP2, WDFY3, WDR33, WDR46, WDR6, WFS1, WIPI1, XRCC6, YES1, YY1AP1, ZC3H13,
ZCCHC2, ZDHHC17, ZEB2, ZFYVE26, ZIC1, ZMYM1, ZNF12, ZNF174, ZNF217, ZNF24, ZNF7
